Organism: Drosophila melanogaster
Source: Alliance of Genome Resources disease annotations
Evidence codes: IEA electronic annotation

Associated genes (1):
- CG2126 (uncharacterized protein): implicated via orthology, IEA based on JKAMP (Hsa)

Disease: neurodevelopmental disorder with seizures and impaired intellectual and language development
An autosomal recessive intellectual developmental disorder that is characterized by intellectual disability, developmental delay, seizures, hypotonia, microcephaly, and dysmorphic features and that has material basis in homozygous or compound heterozygous mutation in the JKAMP gene on chromosome 14q23.
Identifier: DOID:0051071
Parent terms: is a autosomal recessive intellectual developmental disorder
